regulatory region DNA binding (GO:0000975)
Caenorhabditis elegans, WormEnrichr library Coexpression Predicted GO Molecular Function 2018

Set type: genes predicted for the term from their co-expression with genes already linked to it

Genes (101):
ttx-1, unc-73, cam-1, sma-9, grdn-1, sor-1, syd-9, cst-1, ptrn-1, mep-1, src-1, osg-1, ptp-3, pkn-1, mel-11, alg-2, klp-20, asd-1, cbp-1, htz-1, jmjd-3.1, nono-1, rho-1, vab-1, sdc-3,
ceh-20, daf-19, lgl-1, pat-9, inx-3, jmjd-2, cdc-25.2, fox-1, zfp-1, sea-2, wnk-1, syg-2, lsy-12, egl-46, sop-2, vab-15, dsh-1, lit-1, atf-6, hmp-1, let-19, hbl-1, sam-10, lrk-1, F14B4.1,
ceh-27, aat-3, let-418, dpy-27, efn-4, madd-2, set-26, set-16, alr-1, mbk-2, lin-17, egl-27, F47G4.4, gex-2, ceh-44, epg-7, unc-51, snrp-200, ssl-1, cfz-2, ags-3, nhr-25, daf-3, myrf-2, ldb-1,
syd-2, ebax-1, pqn-80, nsy-1, dct-1, unc-5, hst-3.2, magi-1, mig-10, ric-8, eya-1, pbrm-1, cdc-14, sup-26, mig-15, let-526, dot-1.1, chd-3, plx-1, csk-1, epc-1, rbr-2, pha-4, dlg-1, mec-8,
sys-1
